Organism: Homo sapiens
Source: Alliance of Genome Resources disease annotations
Evidence codes: IAGP association of genotype and phenotype

Associated genes (1):
- PLCZ1 (phospholipase C zeta 1): implicated, IAGP

Disease: spermatogenic failure 17
A spermatogenic failure that is characterized by autosomal recessive inheritance of oocyte activation failure following intracytoplasmic sperm injection that has material basis in mutation in the PLCZ1 gene on chromosome 12p12.
Identifier: DOID:0070174
Synonyms: male infertility due to oocyte activation failure; PLCZ1-RELATED CONDITION; SPGF17
Parent terms: is a autosomal recessive disease; is a spermatogenic failure
